# cerebral cortex (part 11 of 12)

Organism: Mus musculus
Source: Alliance of Genome Resources curated wild-type expression
Aspect: anatomical structure
Further genes annotated only to more specific terms: 1659

Genes expressed here, continued:
- Smarcb1: (TS24, immunohistochemistry) PMID:26655900; (TS23, RNA in situ) PMID:16919471; 2 more
- Smarcc1 (SWI/SNF related BAF chromatin remodeling complex subunit C1): (TS21, RNA in situ) PMID:15618518; (TS27, RNA in situ) PMID:15618518; 2 more
- Smarcc2: (TS24, immunohistochemistry) PMID:26655900; (TS27, western) PMID:36305367; 3 more
- Smarcd1: (TS21, RNA in situ) PMID:15618518; (TS20, immunohistochemistry) PMID:26655900; 5 more
- Smarcd3: (TS20, immunohistochemistry) PMID:18816825; (TS21, RNA in situ) PMID:15618518; 6 more
- Smarce1: (TS24, RT-PCR) PMID:26655900; (TS21, RNA in situ) PMID:15618518; 1 more
- Smc1a: (TS26, RT-PCR) PMID:34746147; (TS22, RNA in situ) PMID:14681479; 1 more
- Smc2: (TS28, RT-PCR); (TS22, RNA in situ) PMID:14681479
- Smc3: (TS22, RNA in situ) PMID:14681479
- Smc4: (TS22, RNA in situ) PMID:14681479
- Smim11: (TS22, RNA in situ) PMID:14681479; (TS28, knock-in reporter) PMID:24194600
- Smim40: (TS28, RNA in situ) PMID:15226823
- Smim45: (TS23, RNA in situ) PMID:16919471
- Smn1: (TS28, RNA in situ) PMID:15226823
- Smo: (TS28, RNA in situ) PMID:16602821
- Smoc2: (TS28, knock-in reporter) PMID:24194600
- Smpd1 (sphingomyelin phosphodiesterase 1, acid lysosomal): (TS22, RNA in situ) PMID:14681479
- Smpd2: (TS22, RNA in situ) PMID:14681479
- Smpd3: (TS22, RNA in situ) PMID:14681479
- Smpd4: (TS22, RNA in situ) PMID:14681479
- Smu1: (TS28, RNA in situ) PMID:16602821
- Smurf1: (TS28, knock-in reporter) PMID:24194600
- Snai1: (TS27, RNA in situ) PMID:15618518; (TS23, RT-PCR) PMID:24719096; 5 more
- Snai2 (snail family zinc finger 2): (TS27, RNA in situ) PMID:15618518
- Snap25: (TS28, western) PMID:19546860; (TS28, western) PMID:27052163; 5 more
- Snap47: (TS28, immunohistochemistry) PMID:16621800; (TS28, RNA in situ) PMID:16621800; 1 more
- Snap91: (TS28, RNA in situ) PMID:16602821
- Snapc1: (TS28, knock-in reporter) PMID:24194600
- Snapin: (TS28, knock-in reporter) PMID:24194600
- Snca: (TS26, immunohistochemistry) PMID:19885730; (TS28, immunohistochemistry) PMID:19744960; 5 more
- Sncb: (TS28, knock-in reporter) PMID:24194600; (TS28, RNA in situ) PMID:16602821; 1 more
- Sncg (synuclein, gamma): (TS28, RNA in situ) PMID:16602821
- Snd1: (TS27, RNA in situ) PMID:16033648; (TS21, RNA in situ) PMID:16033648
- Sned1: (TS28, northern) PMID:15162516
- Snhg1: (TS28, RNA in situ) PMID:16602821
- Snhg8: (TS22, RNA in situ) PMID:14681479
- Snrk: (TS28, RNA in situ) PMID:15226823; (TS28, RNA in situ) PMID:16602821
- Snrnp200: (TS21, RNA in situ) PMID:16033648; (TS27, RNA in situ) PMID:16033648
- Snrnp35: (TS27, RNA in situ) PMID:16033648; (TS21, RNA in situ) PMID:16033648
- Snrnp70: (TS27, RNA in situ) PMID:16033648; (TS21, RNA in situ) PMID:16033648
- Snrpa: (TS27, RNA in situ) PMID:16033648; (TS21, RNA in situ) PMID:16033648
- Snrpa1: (TS21, RNA in situ) PMID:16033648; (TS27, RNA in situ) PMID:16033648
- Snrpb2: (TS21, RNA in situ) PMID:16033648
- Snrpe: (TS27, RNA in situ) PMID:16033648; (TS28, RNA in situ) PMID:16602821; 1 more
- Snrpf: (TS21, RNA in situ) PMID:16033648; (TS27, RNA in situ) PMID:16033648
- Snrpg (small nuclear ribonucleoprotein polypeptide G): (TS27, RNA in situ) PMID:16033648; (TS21, RNA in situ) PMID:16033648
- Snrpn: (TS22, RNA in situ) PMID:21966449
- Snw1: (TS22, RNA in situ) PMID:14681479
- Snx12: (TS21, western) PMID:22109349; (TS22, immunohistochemistry) PMID:22109349; 12 more
- Snx15: (TS28, knock-in reporter) PMID:24194600
- Snx18: (TS28, knock-in reporter) PMID:24194600
- Snx3: (TS28, knock-in reporter) PMID:24194600
- Snx5: (TS28, RNA in situ) PMID:16602821
- Sobp: (TS27, RNA in situ) PMID:21035105; (TS28, RNA in situ) PMID:21035105; 1 more
- Socs1: (TS27, RNA in situ) PMID:10867663; (TS28, RNA in situ) PMID:10867663
- Socs2 (suppressor of cytokine signaling 2): (TS28, RNA in situ) PMID:10867663; (TS27, RNA in situ) PMID:10867663
- Socs3: (TS28, RNA in situ) PMID:10867663; (TS27, RNA in situ) PMID:10867663
- Sod1: (TS24, immunohistochemistry) PMID:18716442; (TS22, immunohistochemistry) PMID:18716442; 6 more
- Sod2: (TS25, RNA in situ) PMID:21710439; (TS25, immunohistochemistry) PMID:21710439; 11 more
- Son: (TS27, RNA in situ) PMID:16033648; (TS22, RNA in situ) PMID:14681479; 1 more
- Sorbs1 (sorbin and SH3 domain containing 1): (TS28, RNA in situ) PMID:16602821; (TS20, RNA in situ) PMID:31351040
- Sorcs1: (TS26, RNA in situ) PMID:18315530; (TS26, RNA in situ) PMID:24715575; 6 more
- Sorcs2: (TS28, RNA in situ) PMID:24715575; (TS27, RNA in situ) PMID:24715575
- Sorcs3: (TS28, RNA in situ) PMID:24715575; (TS27, RNA in situ) PMID:24715575
- Sorl1: (TS21, RNA in situ) PMID:9726247; (TS28, knock-in reporter) PMID:24194600; 11 more
- Sort1: (TS24, RNA in situ) PMID:10064893; (TS21, RNA in situ) PMID:10064893; 3 more
- Sos1: (TS28, RNA in situ) PMID:16602821
- Sostdc1: (TS28, RNA in situ) PMID:16602821
- Sox1: (TS26, immunohistochemistry) PMID:39419027; (TS22, RNA in situ) PMID:14681479; 1 more
- Sox10: (TS26, RNA in situ) PMID:30635555; (TS28, knock-in reporter) PMID:24194600; 3 more
- Sox11 (SRY (sex determining region Y)-box 11): (TS22, RNA in situ) PMID:21873192; (TS22, RNA in situ) PMID:18725516; 14 more
- Sox14: (TS21, RNA in situ) PMID:15618518; (TS27, RNA in situ) PMID:15618518
- Sox17: (TS28, RNA in situ) PMID:16602821; (TS26, RNA in situ) PMID:30635555
- Sox18: (TS28, immunohistochemistry) PMID:37576598; (TS28, knock-in reporter) PMID:24194600
- Sox2: (TS22, RT-PCR) PMID:31317506; (TS27, immunohistochemistry) PMID:18171687; 40 more
- Sox21: (TS21, RNA in situ) PMID:15618518; (TS27, RNA in situ) PMID:15618518
- Sox3: (TS22, RNA in situ) PMID:14681479; (TS28, immunohistochemistry) PMID:23665444
- Sox4: (TS27, RNA in situ) PMID:15618518; (TS22, RNA in situ) PMID:14681479; 3 more
- Sox5: (TS24, immunohistochemistry) PMID:26655900; (TS27, RNA in situ) PMID:15618518; 6 more
- Sox6: (TS28, RT-PCR); (TS20, RNA in situ) PMID:31351040
- Sox8: (TS28, RT-PCR)
- Sox9: (TS21, RNA in situ) PMID:15618518; (TS22, immunohistochemistry) PMID:37900274; 4 more
- Sp1: (TS26, immunohistochemistry) PMID:14576192
- Sp3: (TS27, RNA in situ) PMID:15618518; (TS21, RNA in situ) PMID:15618518
- Sp4: (TS26, immunohistochemistry) PMID:14576192
- Sp5: (TS28, knock-in reporter) PMID:24194600
- Sp7: (TS27, RNA in situ) PMID:15618518
- Sp8: (TS28, immunohistochemistry) PMID:30377227; (TS21, immunohistochemistry) PMID:28449024
- Sp9: (TS26, RNA in situ) PMID:30635555
- Spag5: (TS22, RNA in situ) PMID:14681479
- Spag9: (TS28, RNA in situ) PMID:16602821
- Sparc: (TS20, immunohistochemistry) PMID:9792673; (TS28, immunohistochemistry) PMID:18366138; 3 more
- Sparcl1: (TS26, RNA in situ) PMID:35253855; (TS28, RNA in situ) PMID:16602821; 2 more
- Spast: (TS22, RNA in situ) PMID:14681479
- Spata13: (TS22, RNA in situ) PMID:12799088
- Spata2: (TS28, RNA in situ) PMID:16602821
- Spats1: (TS28, knock-in reporter) PMID:24194600
- Spc24: (TS20, RT-PCR) PMID:16420439
- Spcs1: (TS22, RNA in situ) PMID:14681479
- Spcs2: (TS22, RNA in situ) PMID:14681479
- Spdef: (TS22, RNA in situ) PMID:14681479
- Spen (spen family transcription repressor): (TS21, RNA in situ) PMID:16033648; (TS27, RNA in situ) PMID:16033648
- Sphk2: (TS22, RNA in situ) PMID:14681479
- Spi1: (TS22, RNA in situ) PMID:14681479
- Spin1: (TS28, knock-in reporter) PMID:24194600
- Spint1: (TS28, RT-PCR) PMID:20152175
- Spint2: (TS28, RT-PCR) PMID:20152175
- Spire1: (TS28, RNA in situ) PMID:20723621
- Spire2: (TS25, RNA in situ) PMID:20723621; (TS22, RNA in situ) PMID:20723621; 1 more
- Spns1: (TS28, RNA in situ) PMID:15226823
- Spock3: (TS28, RNA in situ) PMID:16602821
- Spon1: (TS26, RNA in situ) PMID:10409509; (TS27, RNA in situ) PMID:10409509; 1 more
- Spp1: (TS28, knock-in reporter) PMID:24194600
- Sppl3 (signal peptide peptidase 3): (TS28, RNA in situ) PMID:16602821
- Spr: (TS22, RNA in situ) PMID:14681479
- Spred1: (TS25, western) PMID:20047999; (TS22, western) PMID:20047999
- Sprr2a1: (TS28, RNA in situ) PMID:16602821
- Spry1: (TS22, RNA in situ) PMID:11731251; (TS20, RNA in situ) PMID:11731251
- Spry2: (TS22, RNA in situ) PMID:11731251; (TS20, RNA in situ) PMID:11960706; 1 more
- Spry4: (TS22, RNA in situ) PMID:11731251; (TS20, RNA in situ) PMID:11731251; 1 more
- Sptbn1 (spectrin beta, non-erythrocytic 1): (TS22, RNA in situ) PMID:21122108
- Sptbn2: (TS28, knock-in reporter) PMID:24194600
- Sptlc2: (TS22, RNA in situ) PMID:14681479
- Sqle: (TS28, RT-PCR)
- Sqstm1: (TS24, RT-PCR) PMID:42072352; (TS21, RNA in situ) PMID:15618518; 6 more
- Src: (TS28, RT-PCR)
- Srcin1: (TS28, knock-in reporter) PMID:24194600; (TS23, RT-PCR) PMID:29161354
- Srd5a3: (TS28, knock-in reporter) PMID:24194600
- Srebf1 (sterol regulatory element binding transcription factor 1): (TS21, RNA in situ) PMID:15618518; (TS22, RNA in situ) PMID:14681479; 1 more
- Srek1: (TS27, RNA in situ) PMID:16033648; (TS21, RNA in situ) PMID:16033648
- Srek1ip1: (TS27, RNA in situ) PMID:16033648; (TS21, RNA in situ) PMID:16033648
- Srgap2: (TS27, RNA in situ) PMID:15328020; (TS28, RNA in situ) PMID:16602821
- Srgap3: (TS28, RNA in situ) PMID:18343202; (TS28, RNA in situ) PMID:16602821; 2 more
- Srm: (TS22, RNA in situ) PMID:14681479
- Srp9: (TS28, knock-in reporter) PMID:24194600
- Srpk1: (TS22, RNA in situ) PMID:14681479
- Srprb: (TS28, knock-in reporter) PMID:24194600
- Srrm1: (TS21, RNA in situ) PMID:16033648; (TS28, RNA in situ) PMID:16602821; 1 more
- Srrm3: (TS24, RT-PCR) PMID:30995482; (TS28, RT-PCR) PMID:30995482; 2 more
- Srrm4: (TS22, RT-PCR) PMID:21884984; (TS22, RT-PCR) PMID:30995482; 6 more
- Srsf1: (TS20, RT-PCR) PMID:32338600; (TS23, RT-PCR) PMID:32338600; 4 more
- Srsf10 (serine and arginine-rich splicing factor 10): (TS27, RNA in situ) PMID:16033648; (TS21, RNA in situ) PMID:16033648; 2 more
- Srsf11: (TS28, knock-in reporter) PMID:24194600; (TS27, RNA in situ) PMID:16033648; 1 more
- Srsf2: (TS27, RNA in situ) PMID:16033648; (TS20, RT-PCR) PMID:32338600; 2 more
- Srsf3: (TS20, RT-PCR) PMID:32338600; (TS23, RT-PCR) PMID:32338600
- Srsf4: (TS27, RNA in situ) PMID:16033648; (TS21, RNA in situ) PMID:16033648
- Srsf5: (TS27, RNA in situ) PMID:16033648; (TS23, RT-PCR) PMID:32338600; 2 more
- Srsf6 (serine and arginine-rich splicing factor 6): (TS27, RNA in situ) PMID:16033648; (TS21, RNA in situ) PMID:16033648
- Srsf7: (TS23, RT-PCR) PMID:32338600; (TS21, RNA in situ) PMID:16033648; 2 more
- Srsf9: (TS27, RNA in situ) PMID:16033648
- Sry: (TS28, RT-PCR) PMID:11085593
- Ss18: (TS24, immunohistochemistry) PMID:26655900; (TS24, RT-PCR) PMID:26655900
- Ss18l1: (TS24, immunohistochemistry) PMID:26655900; (TS24, RT-PCR) PMID:26655900
- Ssb: (TS27, RNA in situ) PMID:16033648; (TS21, RNA in situ) PMID:16033648
- Ssbp2: (TS21, RNA in situ) PMID:18250082; (TS23, RNA in situ) PMID:18250082
- Ssbp3: (TS28, RNA in situ) PMID:16602821
- Ssbp4: (TS28, RNA in situ) PMID:15226823
- Ssrp1: (TS21, RNA in situ) PMID:15618518
- Sst: (TS28, RNase protection) PMID:2011497; (TS22, RNA in situ) PMID:14681479; 16 more
- Sstr1: (TS28, RNA in situ) PMID:16602821; (TS28, RT-PCR); 1 more
- Sstr2: (TS28, RNA in situ) PMID:16602821; (TS28, RT-PCR)
- Sstr3: (TS28, RT-PCR); (TS21, immunohistochemistry) PMID:16534625
- Sstr4: (TS28, RNA in situ) PMID:16602821; (TS28, RT-PCR)
- St14 (suppression of tumorigenicity 14 (colon carcinoma)): (TS28, RT-PCR) PMID:20152175
- St18: (TS20, RNA in situ) PMID:24214099; (TS22, RNA in situ) PMID:24214099; 1 more
- St3gal1: (TS22, RNA in situ) PMID:14681479
- St3gal3: (TS22, RNA in situ) PMID:14681479
- St3gal5: (TS22, RNA in situ) PMID:14681479
- St6gal1: (TS22, RNA in situ) PMID:14681479
- St6galnac4: (TS22, RNA in situ) PMID:14681479
- St6galnac5: (TS22, RNA in situ) PMID:14681479
- St8sia1: (TS22, RNA in situ) PMID:14681479; (TS28, RT-PCR)
- St8sia2: (TS28, RNA in situ) PMID:16602821
- Stag1: (TS26, RT-PCR) PMID:34746147; (TS28, RT-PCR) PMID:34746147; 2 more
- Stag2 (STAG2 cohesin complex component): (TS22, RNA in situ) PMID:14681479; (TS25, immunohistochemistry) PMID:22415368
- Stam2: (TS24, RNA in situ) PMID:22143071
- Stambp: (TS28, knock-in reporter) PMID:24194600
- Stard10: (TS28, knock-in reporter) PMID:24194600
- Stard3: (TS22, RNA in situ) PMID:14681479
- Stat1: (TS22, RNA in situ) PMID:19521500; (TS28, RT-PCR)
- Stat2: (TS21, RNA in situ) PMID:15618518
- Stat3: (TS27, immunohistochemistry) PMID:15366002; (TS25, immunohistochemistry) PMID:15366002; 3 more
- Stat5a: (TS28, RNA in situ) PMID:16602821; (TS28, RT-PCR)
- Stat5b: (TS28, RT-PCR)
- Stau1: (TS28, immunohistochemistry) PMID:23821644; (TS27, RNA in situ) PMID:16033648; 9 more
- Stau2: (TS27, RNA in situ) PMID:16033648; (TS28, RNA in situ) PMID:16602821; 5 more
- Stc1: (TS23, RT-PCR) PMID:33903225; (TS26, RT-PCR) PMID:33903225
- Steap1: (TS28, RNA in situ) PMID:16602821
- Steap2: (TS28, knock-in reporter) PMID:24194600
- Steap3: (TS28, knock-in reporter) PMID:24194600
- Stil: (TS22, RNA in situ) PMID:14681479
- Stip1: (TS22, western) PMID:19760599; (TS25, western) PMID:19760599; 2 more
- Stk17b (serine/threonine kinase 17b (apoptosis-inducing)): (TS28, RNA in situ) PMID:16517594
- Stk25: (TS22, RNA in situ) PMID:14681479
- Stk26 (serine/threonine kinase 26): (TS22, RNA in situ) PMID:14681479
- Stk32c: (TS28, knock-in reporter) PMID:24194600
- Stk36: (TS26, RT-PCR) PMID:29099309
- Stk38: (TS28, knock-in reporter) PMID:24194600
- Stmn2: (TS26, immunohistochemistry) PMID:24469251; (TS26, western) PMID:24469251; 2 more
- Stmn3: (TS22, RNA in situ) PMID:14681479
- Stmn4: (TS22, RNA in situ) PMID:14681479
- Stox2: (TS28, knock-in reporter) PMID:24194600
- Stra6 (stimulated by retinoic acid gene 6): (TS28, RNA in situ) PMID:16602821
- Stradb (STE20-related kinase adaptor beta): (TS28, RNA in situ) PMID:16602821
- Strbp: (TS21, RNA in situ) PMID:16033648; (TS27, RNA in situ) PMID:16033648
- Strn: (TS28, RNA in situ) PMID:16602821
- Strn3: (TS28, knock-in reporter) PMID:24194600
- Strn4: (TS28, knock-in reporter) PMID:24194600
- Sts: (TS26, RNase protection) PMID:9348204; (TS28, RNase protection) PMID:9348204; 1 more
- Stx12: (TS24, immunohistochemistry) PMID:12172780; (TS23, western) PMID:12172780; 5 more
- Stx16: (TS28, knock-in reporter) PMID:24194600
- Stx18 (syntaxin 18): (TS28, knock-in reporter) PMID:24194600
- Stx19: (TS28, knock-in reporter) PMID:24194600
- Stx1a (syntaxin 1A (brain)): (TS28, knock-in reporter) PMID:24194600; (TS27, western) PMID:19546860; 5 more
- Stx1b: (TS22, western) PMID:19546860; (TS27, western) PMID:19546860; 3 more
- Stx2: (TS28, knock-in reporter) PMID:24194600
- Stx3 (syntaxin 3): (TS28, knock-in reporter) PMID:24194600; (TS28, RNA in situ) PMID:16602821
- Stx4a: (TS28, RNA in situ) PMID:16602821
- Stxbp1: (TS23, western) PMID:29191246; (TS26, western) PMID:15145078; 7 more
- Sub1: (TS27, RNA in situ) PMID:16033648; (TS21, RNA in situ) PMID:16033648
- Sucla2 (succinate-Coenzyme A ligase, ADP-forming, beta subunit): (TS25, RT-PCR) PMID:27215380; (TS22, RNA in situ) PMID:14681479
- Suclg1 (succinate-CoA ligase, GDP-forming, alpha subunit): (TS25, RT-PCR) PMID:27215380; (TS22, RNA in situ) PMID:14681479
- Suclg2: (TS25, RT-PCR) PMID:27215380; (TS20, RT-PCR) PMID:31097699; 1 more
- Sufu: (TS28, RNA in situ) PMID:16602821
- Sugt1: (TS22, RNA in situ) PMID:19521500
- Sult2b1: (TS22, RNA in situ) PMID:14681479
- Sumo1: (TS26, western) PMID:27717094; (TS24, western) PMID:27717094; 4 more
- Sumo2: (TS22, western) PMID:27717094; (TS28, western) PMID:27717094; 4 more
- Sumo3: (TS20, western) PMID:27717094; (TS24, western) PMID:27717094; 4 more
- Sun2: (TS28, knock-in reporter) PMID:24194600
- Suox: (TS22, RNA in situ) PMID:14681479
- Supt16: (TS22, RNA in situ) PMID:14681479
- Supt5: (TS27, RNA in situ) PMID:15618518
- Supt6: (TS27, RNA in situ) PMID:16033648
- Supt7l: (TS21, RNA in situ) PMID:16033648; (TS27, RNA in situ) PMID:16033648
- Suv39h1 (suppressor of variegation 3-9 1): (TS28, RNA in situ) PMID:16602821; (TS22, RNA in situ) PMID:14681479; 1 more
- Suv39h2: (TS22, RNA in situ) PMID:14681479
- Suz12: (TS22, knock-in reporter) PMID:19535498; (TS20, knock-in reporter) PMID:19535498; 4 more
- Sv2a (synaptic vesicle glycoprotein 2a): (TS26, western) PMID:12172780; (TS23, western) PMID:12172780; 8 more
- Sv2b (synaptic vesicle glycoprotein 2b): (TS28, RNA in situ) PMID:15226823; (TS28, western) PMID:12172780; 6 more
- Svet1: (TS21, RNA in situ) PMID:11493521; (TS27, RNA in situ) PMID:11493521; 2 more
- Svop: (TS22, RNA in situ) PMID:14681479; (TS28, RNA in situ) PMID:19013223
- Sybu (syntabulin (syntaxin-interacting)): (TS27, immunohistochemistry) PMID:16750881; (TS28, immunohistochemistry) PMID:16750881; 1 more
- Syn1: (TS26, immunohistochemistry) PMID:10657302; (TS24, immunohistochemistry) PMID:9096149; 3 more
- Syn2 (synapsin II): (TS28, RNA in situ) PMID:16602821
- Syn3 (synapsin III): (TS28, knock-in reporter) PMID:24194600
- Syncrip (synaptotagmin binding, cytoplasmic RNA interacting protein): (TS27, RNA in situ) PMID:16033648; (TS22, RNA in situ) PMID:14681479; 3 more
- Syne1: (TS22, RNA in situ) PMID:14681479
- Syne2: (TS22, RNA in situ) PMID:14681479
- Syngap1: (TS28, western) PMID:28864826
- Syngr1: (TS28, RNA in situ) PMID:9760194
- Syngr3: (TS28, western) PMID:25218043; (TS28, RNA in situ) PMID:16602821
- Synj1: (TS22, RNA in situ) PMID:14681479; (TS26, RT-PCR) PMID:27984743
- Synm: (TS28, immunohistochemistry) PMID:16817202
- Synrg (synergin, gamma): (TS28, knock-in reporter) PMID:24194600
- Syp: (TS28, western) PMID:30227424; (TS28, western) PMID:27052163; 13 more
- Syt1: (TS26, western) PMID:15145078; (TS22, RNA in situ) PMID:14681479
- Syt11: (TS22, RNA in situ) PMID:14681479
- Syt13: (TS22, RNA in situ) PMID:14681479
- Syt2: (TS22, RNA in situ) PMID:14681479; (TS28, RT-PCR) PMID:29184203
- Syt3: (TS22, RNA in situ) PMID:14681479
- Syt4: (TS22, RNA in situ) PMID:14681479
- Syt5: (TS22, RNA in situ) PMID:14681479
- Syt6: (TS22, RNA in situ) PMID:30635555; (TS22, RNA in situ) PMID:14681479
- Syt7: (TS22, RNA in situ) PMID:14681479
- Tab2: (TS22, RNA in situ) PMID:14681479
- Tac1: (TS21, RNA in situ) PMID:18250082; (TS23, RNA in situ) PMID:18250082
- Tac2: (TS28, RNA in situ) PMID:16602821; (TS28, RT-PCR)
- Tacc1: (TS22, immunohistochemistry) PMID:16496324
- Tacc2: (TS27, RNA in situ) PMID:15618518
- Tacc3: (TS21, RNA in situ) PMID:15618518
- Tacr3: (TS28, RT-PCR); (TS22, RNA in situ) PMID:14681479
- Tada1: (TS28, knock-in reporter) PMID:24194600
- Taf1: (TS21, RNA in situ) PMID:15618518; (TS27, RNA in situ) PMID:15618518
- Taf11: (TS22, RNA in situ) PMID:21122108
- Taf15: (TS21, RNA in situ) PMID:16033648; (TS28, western) PMID:30354839; 2 more
- Taf1d: (TS22, RNA in situ) PMID:14681479
- Taf3: (TS22, RNA in situ) PMID:14681479
- Taf4: (TS28, RNA in situ) PMID:11570813; (TS27, RNA in situ) PMID:11570813
- Taf6: (TS28, knock-in reporter) PMID:24194600
- Tafa1: (TS28, western) PMID:32123192; (TS28, knock-in reporter) PMID:32123192; 3 more
- Tafa2: (TS28, RNA in situ) PMID:34163074
- Tagln3: (TS28, RNA in situ) PMID:16602821
- Taldo1: (TS22, RNA in situ) PMID:14681479; (TS25, RT-PCR) PMID:27215380
- Tango2: (TS28, RT-PCR) PMID:14614146
- Tank: (TS28, RT-PCR)
- Taok2: (TS26, western) PMID:22683681; (TS28, western) PMID:22683681; 5 more
- Tap1: (TS22, RNA in situ) PMID:14681479
- Tarbp1 (TAR RNA binding protein 1): (TS26, RT-PCR) PMID:30560934
- Tarbp2: (TS27, RNA in situ) PMID:16033648; (TS21, RNA in situ) PMID:28174252
- Tardbp: (TS27, RNA in situ) PMID:16033648; (TS28, western) PMID:30354839; 1 more
- Tars1: (TS22, RNA in situ) PMID:14681479
- Tars3: (TS22, RNA in situ) PMID:14681479
- Tatdn2: (TS28, knock-in reporter) PMID:24194600
- Tbata: (TS28, immunohistochemistry) PMID:17961552; (TS28, RNA in situ) PMID:16602821
- Tbc1d17: (TS28, RNA in situ) PMID:16602821
- Tbc1d24: (TS28, knock-in reporter) PMID:24194600; (TS28, RNA in situ) PMID:26668325
- Tbcb: (TS20, western) PMID:17217416; (TS26, western) PMID:17217416; 1 more
- Tbk1: (TS22, RNA in situ) PMID:14681479
- Tbkbp1: (TS28, knock-in reporter) PMID:24194600
- Tbr1: (TS24, immunohistochemistry) PMID:26655900; (TS24, immunohistochemistry) PMID:29305158; 57 more
- Tbx1: (TS28, RT-PCR) PMID:14614146
- Tbx18: (TS26, RNA in situ) PMID:30635555
- Tbx3: (TS28, RNA in situ) PMID:16602821
- Tbx4: (TS21, RNA in situ) PMID:15618518; (TS27, RNA in situ) PMID:15618518
- Tbx5: (TS27, RNA in situ) PMID:15618518
- Tbxa2r: (TS28, RT-PCR)
- Tcaim: (TS28, knock-in reporter) PMID:24194600
- Tcea1: (TS27, RNA in situ) PMID:15618518
- Tceanc2: (TS28, RNA in situ) PMID:16602821
- Tcf12: (TS22, RNA in situ) PMID:14681479; (TS27, RNA in situ) PMID:15018808; 4 more
- Tcf19: (TS22, RNA in situ) PMID:30635555
- Tcf20: (TS21, RNA in situ) PMID:15618518
- Tcf3: (TS20, RT-PCR) PMID:29184203; (TS21, RNA in situ) PMID:15618518; 1 more
- Tcf4: (TS28, western) PMID:27752241; (TS27, RNA in situ) PMID:15618518; 10 more
- Tcf7: (TS20, RT-PCR) PMID:29184203; (TS22, RNA in situ) PMID:14681479
- Tcf7l1: (TS22, RNA in situ) PMID:14681479; (TS22, RNA in situ) PMID:22270545; 1 more
- Tcf7l2: (TS27, RNA in situ) PMID:15618518; (TS22, RNA in situ) PMID:14681479; 2 more
- Tctn2: (TS28, RNA in situ) PMID:16602821
- Tdrd12 (tudor domain containing 12): (TS27, RNA in situ) PMID:16033648; (TS21, RNA in situ) PMID:16033648
- Tdrd7 (tudor domain containing 7): (TS27, RNA in situ) PMID:16033648; (TS21, RNA in situ) PMID:16033648; 1 more
- Tdrkh: (TS27, RNA in situ) PMID:16033648; (TS21, RNA in situ) PMID:16033648
- Tead1: (TS21, RNA in situ) PMID:15618518; (TS28, immunohistochemistry) PMID:39557142
- Tead2: (TS27, RNA in situ) PMID:15618518; (TS21, RNA in situ) PMID:15618518
- Tead3 (TEA domain family member 3): (TS21, RNA in situ) PMID:15618518
- Tead4: (TS21, RNA in situ) PMID:15618518; (TS28, RNA in situ) PMID:19118645
- Tec: (TS28, RNA in situ) PMID:16602821
- Tecr: (TS22, RNA in situ) PMID:14681479
- Tek: (TS28, RNA in situ) PMID:16602821; (TS22, immunohistochemistry) PMID:21127017
- Tenm1: (TS22, RNA in situ) PMID:14681479; (TS27, RNA in situ) PMID:16919471; 5 more
- Tenm2: (TS28, RNA in situ) PMID:12915301; (TS23, RNA in situ) PMID:28558017; 6 more
- Tenm3: (TS23, RNA in situ) PMID:28558017; (TS26, RNA in situ) PMID:28558017; 3 more
- Tenm4: (TS28, RNA in situ) PMID:12915301; (TS27, RNA in situ) PMID:28558017; 5 more
- Tent4a: (TS28, knock-in reporter) PMID:24194600
- Terf1: (TS20, RT-PCR) PMID:28437249; (TS27, RT-PCR) PMID:28437249; 4 more
- Terf2: (TS28, immunohistochemistry) PMID:28437249; (TS28, immunohistochemistry) PMID:17409236; 10 more
- Terf2ip: (TS20, RT-PCR) PMID:28437249; (TS22, RT-PCR) PMID:28437249; 4 more
- Tesc (tescalcin): (TS23, RNA in situ) PMID:21267068
- Tesk2: (TS22, RNA in situ) PMID:14681479
- Tet1: (TS28, RT-PCR) PMID:25582196; (TS28, RT-PCR) PMID:23416452; 3 more
- Tet2: (TS28, RT-PCR) PMID:20639862; (TS28, RT-PCR) PMID:26378518; 4 more
- Tet3: (TS28, RT-PCR) PMID:20639862
- Tex2: (TS28, knock-in reporter) PMID:24194600
- Tfap2c: (TS24, RT-PCR) PMID:26655900; (TS21, RNA in situ) PMID:15618518; 1 more
- Tfap2d: (TS24, RNA in situ) PMID:12711551; (TS22, RNA in situ) PMID:30635555; 2 more
- Tfap2e: (TS20, RT-PCR) PMID:26655900
- Tfap4: (TS22, RNA in situ) PMID:21122108; (TS21, RNA in situ) PMID:21122108
- Tfb2m: (TS28, RT-PCR)
- Tfdp1: (TS21, RNA in situ) PMID:15618518; (TS27, RNA in situ) PMID:15618518
- Tfe3: (TS24, RT-PCR) PMID:42072352; (TS28, RT-PCR) PMID:42072352
- Tfeb: (TS21, RNA in situ) PMID:15618518; (TS24, RT-PCR) PMID:42072352; 2 more
- Tfip11: (TS21, RNA in situ) PMID:16033648; (TS27, RNA in situ) PMID:16033648
- Tfpi: (TS28, RNA in situ) PMID:16602821
- Tgds: (TS22, RNA in situ) PMID:14681479
- Tgfa (transforming growth factor alpha): (TS28, RT-PCR); (TS28, immunohistochemistry) PMID:15652357; 1 more
- Tgfb1i1 (transforming growth factor beta 1 induced transcript 1): (TS26, western) PMID:28935710; (TS27, western) PMID:28935710; 2 more
- Tgfb2: (TS28, RNA in situ) PMID:16602821
- Tgfbi: (TS28, RNA in situ) PMID:16602821
- Tgfbr1: (TS22, RNA in situ) PMID:14681479; (TS28, RT-PCR); 1 more
- Tgif1: (TS21, RNA in situ) PMID:15618518
- Tgif2: (TS23, RNA in situ) PMID:15749073; (TS22, RNA in situ) PMID:14681479; 2 more
- Tgm2: (TS28, western) PMID:15857675; (TS28, RT-PCR) PMID:15857675; 1 more
- Tgm3: (TS22, RNA in situ) PMID:14681479
- Tgoln2: (TS28, immunohistochemistry) PMID:27256505
- Tgs1: (TS21, RNA in situ) PMID:16033648; (TS27, RNA in situ) PMID:16033648
- Tgtp1: (TS22, RNA in situ) PMID:14681479
- Tgtp2 (T cell specific GTPase 2): (TS22, RNA in situ) PMID:14681479
- Th: (TS22, RNA in situ) PMID:14681479; (TS28, immunohistochemistry) PMID:19008461; 1 more
- Thap6: (TS28, RNA in situ) PMID:16602821
- Thbs1: (TS25, RNA in situ) PMID:8400410
- Thbs3 (thrombospondin 3): (TS26, RNA in situ) PMID:8288588
- Thbs4: (TS28, RT-PCR); (TS28, knock-in reporter)
- Thnsl1: (TS28, RNA in situ) PMID:16602821
- Thoc2l: (TS28, RNA in situ) PMID:16602821
- Thra (thyroid hormone receptor alpha): (TS28, knock-in reporter) PMID:24194600; (TS21, RNA in situ) PMID:15618518; 3 more
- Thrap3: (TS28, RNA in situ) PMID:15226823
- Thrsp: (TS22, RNA in situ) PMID:14681479; (TS28, RNA in situ) PMID:16602821
- Thsd7a: (TS28, RNA in situ) PMID:16602821; (TS28, knock-in reporter) PMID:24194600
- Thtpa: (TS22, RNA in situ) PMID:14681479
- Thumpd3: (TS21, RNA in situ) PMID:16033648; (TS27, RNA in situ) PMID:16033648
- Tia1: (TS26, RNA in situ) PMID:8759725; (TS21, RNA in situ) PMID:16033648; 1 more
- Tial1 (Tia1 cytotoxic granule-associated RNA binding protein-like 1): (TS27, RNA in situ) PMID:16033648; (TS21, RNA in situ) PMID:16033648
- Tiam1: (TS22, western) PMID:14988728
- Tiam2: (TS25, RNA in situ) PMID:11900975; (TS22, RNA in situ) PMID:30635555; 4 more
- Timeless: (TS28, immunohistochemistry) PMID:25448545; (TS27, immunohistochemistry) PMID:25448545; 2 more
- Timm22: (TS28, knock-in reporter) PMID:24194600
- Timp2: (TS28, RT-PCR) PMID:16985004
- Timp3: (TS28, knock-in reporter) PMID:24194600
- Tinf2: (TS27, RT-PCR) PMID:28437249; (TS22, RT-PCR) PMID:28437249; 4 more
- Tiprl: (TS28, knock-in reporter) PMID:24194600
- Tjp1: (TS28, RT-PCR)
- Tk1: (TS22, RNA in situ) PMID:30635555
- Tkt: (TS25, RT-PCR) PMID:27215380; (TS28, RT-PCR); 2 more
- Tlcd5: (TS28, knock-in reporter) PMID:24194600
- Tle1 (transducin-like enhancer of split 1): (TS22, RNA in situ) PMID:21966449; (TS22, RNA in situ) PMID:14681479
- Tle2: (TS22, RNA in situ) PMID:14681479
- Tle3 (transducin-like enhancer of split 3): (TS22, RNA in situ) PMID:14681479; (TS24, RNA in situ) PMID:8892234
- Tle4 (transducin-like enhancer of split 4): (TS22, immunohistochemistry) PMID:9572356
- Tle5: (TS22, RNA in situ) PMID:14681479
- Tlr1: (TS21, RT-PCR) PMID:20456021; (TS23, RT-PCR) PMID:20456021; 3 more
- Tlr2: (TS27, western) PMID:20456021; (TS21, RT-PCR) PMID:20456021; 10 more
- Tlr3: (TS21, immunohistochemistry) PMID:19091986; (TS24, western) PMID:31910261; 1 more
- Tlr5: (TS21, RNA in situ) PMID:16033648; (TS27, RNA in situ) PMID:16033648
- Tlr6: (TS27, RT-PCR) PMID:20456021; (TS26, RT-PCR) PMID:20456021; 4 more
- Tlr7: (TS28, western) PMID:31910261; (TS27, western) PMID:31910261; 2 more
- Tlx2: (TS22, RNA in situ) PMID:14681479
- Tlx3: (TS27, RNA in situ) PMID:15618518; (TS28, RNA in situ) PMID:16602821
- Tm4sf20: (TS28, RNA in situ) PMID:16602821
- Tm7sf2: (TS22, RNA in situ) PMID:14681479
- Tm9sf1: (TS27, western) PMID:38719197; (TS22, western) PMID:38719197; 1 more
- Tm9sf2: (TS27, western) PMID:38719197; (TS22, western) PMID:38719197; 1 more
- Tm9sf3: (TS22, western) PMID:38719197; (TS28, western) PMID:38719197; 1 more
- Tm9sf4: (TS22, western) PMID:38719197; (TS28, western) PMID:38719197; 2 more
- Tmcc1 (transmembrane and coiled coil domains 1): (TS26, RNA in situ) PMID:15953540
- Tmco6: (TS28, knock-in reporter) PMID:24194600
- Tmed2: (TS28, RT-PCR) PMID:36627242
- Tmed3: (TS28, knock-in reporter) PMID:24194600
- Tmed4: (TS28, RNA in situ) PMID:16602821
- Tmeff1 (transmembrane protein with EGF-like and two follistatin-like domains 1): (TS22, RNA in situ) PMID:14681479; (TS20, RNA in situ) PMID:12878679; 1 more
- Tmeff2: (TS22, RNA in situ) PMID:21862448
- Tmem109: (TS28, RNA in situ) PMID:16602821
- Tmem129: (TS28, knock-in reporter) PMID:24194600
- Tmem130: (TS22, RNA in situ) PMID:30635555
- Tmem131l: (TS23, RNA in situ) PMID:17953485; (TS22, RNA in situ) PMID:17953485; 1 more
- Tmem132a: (TS26, RNA in situ) PMID:35690356; (TS28, knock-in reporter) PMID:24194600; 1 more
- Tmem132b: (TS26, RNA in situ) PMID:35690356
- Tmem132d: (TS26, RNA in situ) PMID:35690356
- Tmem145: (TS22, RNA in situ) PMID:34321999
- Tmem14a: (TS28, knock-in reporter) PMID:24194600
- Tmem14c: (TS23, RNA in situ) PMID:21267068
- Tmem151b: (TS28, knock-in reporter) PMID:24194600
- Tmem161b (transmembrane protein 161B): (TS28, knock-in reporter) PMID:24194600
- Tmem163: (TS27, RNA in situ) PMID:19008461; (TS20, RT-PCR) PMID:26655900; 1 more
- Tmem176b: (TS22, RNA in situ) PMID:14681479
- Tmem177: (TS22, RNA in situ) PMID:34321999
- Tmem222: (TS28, knock-in reporter) PMID:24194600
- Tmem33: (TS28, RNA in situ) PMID:16602821
- Tmem50b: (TS22, RNA in situ) PMID:18541381; (TS22, RNA in situ) PMID:14681479
- Tmem51: (TS28, knock-in reporter) PMID:24194600
- Tmem64: (TS28, RNA in situ) PMID:15226823
- Tmem9: (TS28, RNA in situ) PMID:16602821
- Tmod1: (TS28, immunohistochemistry) PMID:12799133
- Tmod2: (TS28, knock-in reporter) PMID:24194600; (TS28, knock-in reporter) PMID:12799133
- Tmod3: (TS22, RNA in situ) PMID:14681479
- Tmpo: (TS28, RNA in situ) PMID:15226823; (TS22, RNA in situ) PMID:14681479; 1 more
- Tmprss2: (TS28, RT-PCR) PMID:20152175
- Tmprss6: (TS28, RT-PCR) PMID:12744720
- Tmsb4x: (TS23, RNA in situ) PMID:16919471
- Tmx2: (TS28, knock-in reporter) PMID:24194600
- Tnc: (TS26, RNA in situ) PMID:9856459; (TS23, RT-PCR) PMID:34708032; 3 more
- Tnfaip1 (tumor necrosis factor, alpha-induced protein 1 (endothelial)): (TS28, RT-PCR) PMID:24737445; (TS23, immunohistochemistry) PMID:34518307

Identifier: EMAPA:17544
Parent terms: part of telencephalon; part of cerebral hemisphere gray matter
Child terms with annotated genes: cerebral cortex mantle layer (267); cerebral cortex marginal layer (387); cerebral cortex ventricular layer (2597); cortical subplate (267); cerebral cortex subventricular zone (1249); cerebral cortex ventricular zone (176); cortical plate (2464); cerebral cortex intermediate zone (978); cerebral cortex marginal zone (90); neocortex (3261); cerebral cortex vascular element (32); cortical preplate (98)
